# SCF ubiquitin ligase complex (GO:0019005)

Organism: Mus musculus
Source: miEAA, GO Annotations indirect mature

microRNAs (134):
- mmu-miR-1199-5p
- mmu-miR-330-5p
- mmu-miR-466n-5p
- mmu-miR-301b-3p
- mmu-miR-1961
- mmu-miR-466k
- mmu-miR-149-5p
- mmu-miR-30e-5p
- mmu-miR-17-5p
- mmu-miR-669i
- mmu-let-7a-5p
- mmu-miR-145a-5p
- mmu-miR-7b-5p
- mmu-let-7f-5p
- mmu-miR-295-3p
- mmu-miR-362-3p
- mmu-miR-466o-3p
- mmu-miR-25-3p
- mmu-miR-421-3p
- mmu-miR-466h-5p
- mmu-miR-466j
- mmu-miR-342-3p
- mmu-miR-425-5p
- mmu-miR-467f
- mmu-miR-410-3p
- mmu-miR-329-3p
- mmu-miR-466i-3p
- mmu-miR-216b-5p
- mmu-miR-466b-3p
- mmu-let-7b-5p
- mmu-miR-335-3p
- mmu-miR-669j
- mmu-miR-3470a
- mmu-miR-136-5p
- mmu-miR-324-3p
- mmu-miR-302b-3p
- mmu-miR-532-3p
- mmu-miR-5098
- mmu-miR-322-5p
- mmu-miR-761
- mmu-miR-448-3p
- mmu-miR-292a-5p
- mmu-miR-214-3p
- mmu-miR-466p-3p
- mmu-miR-124-3p
- mmu-miR-466m-3p
- mmu-miR-344e-3p
- mmu-miR-150-5p
- mmu-miR-376c-3p
- mmu-miR-466d-3p
- mmu-let-7d-5p
- mmu-miR-466f-3p
- mmu-miR-23a-3p
- mmu-miR-1958
- mmu-miR-5104
- mmu-miR-669m-3p
- mmu-miR-466a-3p
- mmu-miR-3098-5p
- mmu-miR-495-3p
- mmu-miR-505-3p
- mmu-miR-543-3p
- mmu-miR-3062-5p
- mmu-miR-344d-3p
- mmu-miR-384-3p
- mmu-let-7c-5p
- mmu-miR-5127
- mmu-miR-291a-3p
- mmu-miR-294-3p
- mmu-miR-1192
- mmu-miR-342-5p
- mmu-miR-98-5p
- mmu-miR-218-5p
- mmu-miR-223-3p
- mmu-miR-362-5p
- mmu-miR-1894-5p
- mmu-miR-343
- mmu-miR-1906
- mmu-miR-466c-3p
- mmu-let-7g-5p
- mmu-miR-466n-3p
- mmu-miR-9-5p
- mmu-miR-297b-3p
- mmu-miR-1195
- mmu-miR-1912-3p
- mmu-miR-129-2-3p
- mmu-let-7i-5p
- mmu-miR-466l-5p
- mmu-miR-1b-5p
- mmu-miR-466e-3p
- mmu-miR-377-3p
- mmu-miR-1907
- mmu-miR-340-5p
- mmu-miR-24-3p
- mmu-miR-466d-5p
- mmu-miR-3087-3p
- mmu-miR-466g
- mmu-miR-26a-5p
- mmu-miR-302a-3p
- mmu-miR-3057-3p
- mmu-miR-15b-5p
- mmu-miR-466m-5p
- mmu-miR-181a-5p
- mmu-miR-15a-5p
- mmu-let-7e-5p
- mmu-miR-3085-3p
- mmu-miR-3473c
- mmu-miR-669f-3p
- mmu-miR-5125
- mmu-miR-195a-5p
- mmu-miR-467g
- mmu-miR-302d-3p
- mmu-miR-3110-5p
- mmu-miR-34b-3p
- mmu-miR-129-1-3p
- mmu-miR-669m-5p
- mmu-miR-182-5p
- mmu-miR-16-5p
- mmu-miR-326-3p
- mmu-miR-760-3p
- mmu-miR-23b-3p
- mmu-miR-1896
- mmu-miR-27a-3p
- mmu-miR-3064-5p
- mmu-miR-466i-5p
- mmu-miR-541-5p
- mmu-miR-3089-5p
- mmu-miR-129-5p
- mmu-miR-290a-5p
- mmu-miR-497a-5p
- mmu-miR-669n
- mmu-miR-188-3p
- mmu-miR-201-5p
- mmu-miR-105
- mmu-miR-34b-5p
